GO term: beta-galactoside alpha-2,6-sialyltransferase activity
Species: Canis lupus familiaris
Database: Gene Ontology annotations
Description: Catalysis of the reaction: CMP-N-acetylneuraminate + beta-D-galactoside = N-acetyl-alpha-neuraminyl-(2->6)-beta-D-galactosyl derivative + CMP + H+.
Identifier: GO:0003835
Synonyms: beta-galactosamide alpha-2,6-sialyltransferase activity; beta-galactoside alpha-(2,6)-sialyltransferase
Parent terms: is a sialyltransferase activity
Aspect: molecular function
Evidence codes: IBA biological aspect of ancestor; IEA electronic annotation

Genes annotated directly (2):
- ST6GAL1 (ST6 beta-galactoside alpha-2,6-sialyltransferase 1): enables, IEA; IBA
- ST6GAL2 (ST6 beta-galactoside alpha-2,6-sialyltransferase 2): enables, IEA; IBA
